negative regulation of mitochondrial calcium ion concentration
Homo sapiens, Gene Ontology annotations

Any process that decreases the concentration of calcium ions in mitochondria.

Identifier: GO:0051562
Synonyms: mitochondrial calcium ion concentration reduction; reduction of calcium ion concentration in mitochondria; reduction of calcium ion concentration in mitochondrion; reduction of mitochondrial calcium ion concentration
Parent terms: is a mitochondrial calcium ion homeostasis
Aspect: biological process
Evidence codes: IBA biological aspect of ancestor; IDA direct assay; IEA electronic annotation; IMP mutant phenotype

Genes annotated directly (4):
- FATE1 (fetal and adult testis expressed 1): involved in, IDA PMID:12865919; IBA
- LETM1 (leucine zipper and EF-hand containing transmembrane protein 1): involved in, IMP PMID:26975899
- MICU2 (mitochondrial calcium uptake 2): involved in, IDA PMID:24560927
- SLC25A27 (solute carrier family 25 member 27): involved in, IEA
